GO term: establishment or maintenance of apical/basal cell polarity
Species: Danio rerio
Database: Gene Ontology annotations
Description: Any cellular process that results in the specification, formation or maintenance polarization of a cell's architecture along its apical/basal axis so that the apical and basal regions of the cell have different membrane, extracellular matrix and sub-membrane cellular components.
Identifier: GO:0035088
Parent terms: is a establishment or maintenance of bipolar cell polarity
Child terms with annotated genes: establishment of apical/basal cell polarity (5); maintenance of apical/basal cell polarity (2); establishment or maintenance of epithelial cell apical/basal polarity (16)
Aspect: biological process
Evidence codes: IMP mutant phenotype

Genes annotated directly (3):
- dctn2 (dynactin subunit 2): acts upstream of or within, IMP PMID:19666822
- ptprbl (protein tyrosine phosphatase receptor type B, like): acts upstream of or within, IMP PMID:23575676
- pals1a (protein associated with LIN7 1, MAGUK p55 family member a): acts upstream of or within, IMP PMID:17227894; IMP PMID:18628301

Further genes annotated to more specific terms (15):
- dlg1a (discs large MAGUK scaffold protein 1a)
- pard3ba (par-3 family cell polarity regulator beta a)
- cldn7b (claudin 7b)
- fn1a (fibronectin 1a)
- dlg1b (discs large MAGUK scaffold protein 1b)
- erbin (erbb2 interacting protein)
- dlg2 (discs large MAGUK scaffold protein 2)
- cdh2 (cadherin 2, type 1, N-cadherin (neuronal))
- mtcl1 (microtubule crosslinking factor 1)
- pard3ab (par-3 family cell polarity regulator alpha, b)
- prkci (protein kinase C, iota)
- pard3bb (par-3 family cell polarity regulator beta b)
- scrib (scribble planar cell polarity protein)
- myo9aa (myosin IXAa)
- lrrc7 (leucine rich repeat containing 7)
